Organism: Homo sapiens
Source: Harmonizome dataset DisGeNET Gene-Phenotype Associations
Set type: phenotype
Association: gene-phenotype associations curated from genetic association studies
Measurement: genetic association by data aggregation from genome-wide association and other genetic association studies

Genes (13):
- TRH (thyrotropin releasing hormone)
- ACADM (acyl-CoA dehydrogenase medium chain)
- KCNE1 (potassium voltage-gated channel subfamily E regulatory subunit 1)
- NAGS (N-acetylglutamate synthase)
- NAB2 (NGFI-A binding protein 2)
- GK (glycerol kinase)
- KCNQ1 (potassium voltage-gated channel subfamily Q member 1)
- STAT6 (signal transducer and activator of transcription 6)
- CPT1A (carnitine palmitoyltransferase 1A)
- PTEN (phosphatase and tensin homolog)
- CCK (cholecystokinin)
- COG6 (component of oligomeric golgi complex 6)
- SLC19A3 (solute carrier family 19 member 3)

Gene list: Unconscious State
Link: https://www.disgenet.org/browser/0/1/0/C0041657
